IRAK4
Homo sapiens, Harmonizome dataset Kinase Library Serine Threonine Kinome Atlas

interleukin-1 receptor-associated kinase 4. This gene encodes a kinase that activates NF-kappaB in both the Toll-like receptor (TLR) and T-cell receptor (TCR) signaling pathways. The protein is essential for most innate immune responses. Mutations in this gene result in IRAK4 deficiency and recurrent invasive pneumococcal disease. Multiple transcript variants encoding different isoforms have been found for this gene. [provided by RefSeq, Aug 2011] (NCBI Entrez Gene Database, 51135)

Set type: kinase
Association: substrate-kinase associations from high-thorughput phosphoproteomics data
Measurement: protein phosphorylation by PSPA

Genes (100):
UBE2O, ARHGAP32, SQSTM1, VDR, NCF4, TOR4A, VTN, NDRG2, SRSF5, SRSF7, SRSF1, ARMC1, HEXIM1, ORAI1, LARP1, TACC1, TRA2A, TRA2B, DNTTIP1, IRS1, PPP1R8, ARHGEF18, VRK1, LBR, SRSF3,
SRSF2, FRMD4B, SELL, PELI1, WDR62, RPS7, SF3B1, NSMCE4A, STK39, BNC1, NADK, DDX3X, NCAPD3, ARHGAP19, AKAP5, P2RY2, SHC1, PTGDR2, UTP20, PA2G4, TACSTD2, GPATCH8, HNRNPA2B1, IRAG1, MDC1,
KDM1A, DRD2, CKAP2, MIDEAS, PRM2, SUPT16H, DAPK3, GPR15, RGS18, NOP2, SRRM1, PHF2, RASGRP3, CHERP, FHOD1, SYT6, RSRC1, CDC42EP4, CYTH2, SRSF10, RAN, CDCA2, ZCCHC17, DSP, SRRM2,
SCAF11, CASR, BRAF, KCNK12, SETD1A, FXYD1, TWIST1, OSBPL10, TP53, MYL9, CHD1, RALA, CDC25A, KCNH2, GNA15, LMNA, H2AX, MEPCE, CLK2, IFI16, SF1, KCNJ12, DLG1, DGAT1, IL2RA
